Organism: Homo sapiens
Source: miEAA, GO Annotations indirect mature

microRNAs (40):
hsa-miR-4647 hsa-miR-6794-3p hsa-miR-567 hsa-let-7b-5p hsa-miR-4659a-3p hsa-miR-144-3p hsa-miR-27a-3p hsa-miR-4659b-3p hsa-miR-27b-3p hsa-miR-4760-5p hsa-miR-4262 hsa-miR-30d-3p hsa-miR-3681-3p hsa-miR-133b hsa-miR-181d-5p hsa-miR-296-3p hsa-miR-181b-5p hsa-miR-29b-2-5p hsa-miR-4426 hsa-miR-181a-5p hsa-miR-6875-3p hsa-miR-181c-5p hsa-miR-216a-3p hsa-miR-664a-3p hsa-miR-4662b
hsa-miR-8061 hsa-miR-30e-3p hsa-miR-484 hsa-miR-376a-5p hsa-miR-579-3p hsa-miR-664b-3p hsa-miR-216b-3p hsa-miR-30a-3p hsa-miR-888-5p hsa-miR-372-5p hsa-miR-4781-3p hsa-miR-513a-5p hsa-miR-377-3p hsa-miR-128-3p hsa-miR-5696

microRNA set: cyclin K-CDK13 complex (GO:0002945)
